positive regulation of nervous system development
Xenopus laevis, Gene Ontology annotations

Any process that activates, maintains or increases the frequency, rate or extent of nervous system development, the origin and formation of nervous tissue.

Identifier: GO:0051962
Synonyms: up regulation of nervous system development; up-regulation of nervous system development; upregulation of nervous system development
Parent terms: is a positive regulation of developmental process; is a positive regulation of multicellular organismal process; is a regulation of nervous system development
Regulates: positively regulates nervous system development
Child terms with annotated genes: positive regulation of neurogenesis (12); positive regulation of synapse assembly (2)
Aspect: biological process
Evidence codes: IEA electronic annotation

Genes annotated directly (1):
- amigo1.S (adhesion molecule with Ig-like domain 1 S homeolog): acts upstream of or within, IEA

Further genes annotated to more specific terms (14):
- cdh2.L (cadherin 2 L homeolog)
- ephb1.S (EPH receptor B1 S homeolog)
- foxd3.L (forkhead box D3 L homeolog)
- foxd3.S (forkhead box D3 S homeolog)
- foxg1.L (forkhead box G1 L homeolog)
- hes2.L (hes family bHLH transcription factor 2 L homeolog)
- jup.S (junction plakoglobin S homeolog)
- numb.S (numb homolog S homeolog)
- numbl.L (numb homolog-like L homeolog)
- rara.S (retinoic acid receptor alpha S homeolog)
- rassf10.L (Ras association (RalGDS/AF-6) domain family (N-terminal) member 10 L homeolog)
- serpinf1.L (serpin peptidase inhibitor, clade F (alpha-2 antiplasmin, pigment epithelium derived factor), member 1 L homeolog)
- srpx2.L (sushi-repeat containing protein X-linked 2 L homeolog)
- tgfb1.L (transforming growth factor beta 1 L homeolog)
